Gene group: Mitochondrial RNase P complex
Species: Homo sapiens
Database: HGNC gene groups
Description: Metazoans have two RNase P enzymes: a nuclear RNA-based RNase P and a mitochondrial PRORP (protein-only RNase P). Human mitochondrial RNase P consists of three subunits and lacks an RNA component. RNase P enzymes are metal ion-dependent endonucleases: hydrolases that catalyze site-specific phosphodiester bond hydrolysis primarily within pre-tRNA. References: PMID:25953853, PMID:23042678, PMID:25734984.
Identifier: HGNC group 1534
Parent terms: subgroup of RNase P complexes

Members (3):
- PRORP (protein only RNase P catalytic subunit)
- HSD17B10 (hydroxysteroid 17-beta dehydrogenase 10)
- TRMT10C (tRNA methyltransferase 10C, mitochondrial RNase P subunit)
